Set: HP_SECRETORY_DIARRHEA
Species: Homo sapiens
Database: MSigDB 2026.2.Hs, Human Phenotype Ontology
Description: Secretory diarrhea. Watery voluminous diarrhea resulting from an imbalance between ion and water secretion and absorption. [https://orcid.org/0000-0002-0736-9199]
Exact source: HP:0005208

Members (14):
ACSL5, DEF6, EGFR, EPCAM, FOXP3, ITPR3, NLRC4, PLVAP, SLC26A3, SLC9A3, SLCO2A1, SPINT2, STX3, UNC45A
